# positive regulation of chromatin modification

Organism: Homo sapiens
Source: Harmonizome dataset GO Biological Process Annotations 2015
Set type: biological process

Any process that activates or increases the frequency, rate or extent of chromatin modification. (Gene Ontology, GO_1903310)

Genes (61):
ARID5A, ARRB1, ASXL2, BCL6, BRCA1, BRD7, CCNB1, CDK9, CTBP1, CTNNB1, CTR9, DMRTC2, DNMT1, DNMT3B, EED, FOXP3, GCG, H1-5, IL1B, JARID2, JDP2, KMT2A, LIF, LPIN1, MAPK3,
MEN1, MTF2, MUC1, MYB, NAP1L2, NCOR1, NIPBL, NOS1, OGT, PAF1, PAX7, PAXBP1, PAXIP1, PHF1, PHF19, PPARGC1A, PRKD1, PRKD2, RNF20, RNF40, RPS6KA4, RPS6KA5, RTF1, RUVBL2, SART3,
SIRT1, SKIC8, SNAI2, SNW1, SREBF1, TGFB1, TP53, TPR, UBE2N, VEGFA, WBP2

Link: http://amigo.geneontology.org/amigo/term/GO:1903310
